Gene list: breast
Species: Homo sapiens
Database: Harmonizome dataset GeneRIF Biological Term Annotations
Description: The fore or ventral part of the body between the neck and the abdomen. (BRENDA Tissue and Enzyme Source Ontology, BTO_0000149)
Set type: biological term
Association: gene-biological term associations from literature-supported statements describing functions of genes
Measurement: association by literature curation

Genes (2944):
IL6, ZBTB4, MIR193A, TEK, MAGEA9, SEMA3C, MIR519B, ZFHX3, ERRFI1, LACRT, GFRA1, CEP55, CCND3, PRG4, PGR, TYRO3, ABCC5, PTP4A1, CCAR2, ELAVL1, CHKA, GNA11, PRL, PTPRB, CDC25B,
CD46, CAPN2, SCN1B, RAD51D, MIR652, MIR378A, CCL20, DMBT1, MRTFB, ETV6, VHL, BRAF, IL1R1, TNC, IL1RN, BHLHE40, GJA1, NHERF1, CANX, HYAL1, MIR31, SELENBP1, AREG, IBSP, CYP3A43,
MTR, DYRK2, WNT9A, SESN2, MPO, ADRA1B, ELL3, G3BP1, LYNX1, HDAC2, RERG, BEX2, TCF3, CGA, TNFRSF10C, TSPO, FGF7, CRYZ, PKP1, SAV1, PRDX1, ADAM12, TRIM24, MTO1, MIR450B,
PCSK1, WASF3, PSD4, MIR187, CTAG1B, FANCI, ZNF217, OGG1, ADGRE5, DBP, AAMP, CAT, RGSL1, IRF2BP2, PITX2, AMOT, GPRASP1, TUBB, CCDC88A, SEMA4D, CHL1, NCOA1, ADGRE2, ESRRG, FUT3,
RAC1, RASSF1, AGBL2, MAD2L1, FXYD3, LNX2, NISCH, GADD45A, APOB, DGCR8, POU1F1, RXRB, TIMM17A, REPS2, RAD23B, PRKAG2, TRIM25, EREG, HOXA9, RNF5, NCOA7, GDF15, CSNK1E, PEPD, ERBIN,
TRAP1, SOX9, S100A8, NCOA3, RORA, LETMD1, AFDN, ST2, CTSD, UCA1, NUMB, GJA3, NR4A2, CIB1, PADI4, GLI2, DROSHA, SERPINA5, ACTN4, APOA1, KAT2B, SDC4, SLC5A6, HOXA5, KIN,
RAB11FIP1, SERPINA4, NFATC2, HIC1, SNCG, FTO, SAFB, SFN, OBSCN, PIK3C3, ENO1, BAG1, MIR23B, E2F3, TYW2, ABCC10, CDKN2B, HDAC4, TRPM8, CENPH, BIN1, MMP3, TIMELESS, SIRT6, CRIPTO,
FOXD3, MIR203A, HMGB1, CEACAM6, FNBP1L, CLDN4, IL27, SMAD3, PTP4A3, SFRP5, PDGFB, MIR24-2, CD200, SERPINE1, TSLP, MIR125B2, FOXM1, TSHZ2, LGALS3BP, CSF1, TFPI2, TIAM1, LMNB1, SRC, LAMA3,
FSHB, ELF5, TRARG1, MCU, CLCA2, ALX4, FOXQ1, RHEB, FGFR1, ITGA9, RPS6KA6, AIF1, DNMT3B, SOX7, ORAI3, CXCL13, HMMR, IL2RA, BID, ICAM5, PLD1, PTPRM, IST1, TSPAN1, F2R,
BANP, SHMT1, PDF, PLEKHG6, EGF, RBFOX2, GNB3, NDRG1, SGK3, CST6, SYK, PTP4A2, PSMD10, MIR26B, PCDH7, INHA, BACE2, CKS2, MIR7-1, CD44, SIRT7, SH3PXD2A, MIR340, KCNH1, LTA,
ELF3, CITED4, SERPINH1, SLCO2B1, BCAR1, SCO2, MAGED1, ARNT2, NUS1, KRT15, SCRIB, UBE2Q2, E2F2, ANXA1, ACSM1, MIR27A, KDM3B, APOE, DDX3X, VASP, HPN, ASAH1, WASF2, INS, FKBP4,
MAP3K3, MIR452, MAGEA1, EPO, PTPN12, ADAM10, PRSS3, XIST, LLGL2, MYBL2, HSD17B8, MIR1258, PTPRA, PPARGC1A, UGCG, IRS1, UGT1A8, HMGA1, CYP2C8, ATR, PLK1, CDC25A, DAP, ERCC2, LTBP4,
WDR77, UBE2D3, GNA12, CYP2D6, BCL6, HYOU1, NOS3, LOX, TPK1, ERN1, TNFSF4, PFN2, MIR21, HOXD3, HSPB1, CD276, RPL7A, LOXL3, CAST, EPAS1, RNF146, LEFTY1, GATA3, TNFRSF21, CDK12,
DUSP5, RAD9A, MAST2, MIR101-2, BCAR4, DUSP22, POT1, ARAP1, CD3D, GRM1, MIR520C, L3MBTL1, MVP, S100A6, QKI, TRAF6, LASP1, FUT2, MIR30A, AKT3, MUC16, MIR150, GH1, CSPP1, ROCK1,
UBE2T, ACKR1, LGALS7, LMTK3, YBX1, CFTR, ETV5, NEK3, FLOT1, PFKFB4, CDKN2A, TRIM37, IL19, PIP4K2B, FERMT1, FOXJ2, HDGF, GPM6B, ERCC4, MMP21, PAPPA, KLHDC7B, MIR584, STC2, NUP214,
WWTR1, SMOX, MAPK8, GSDME, MIR497, SDCBP, KDM5B, TLN1, LTF, INPP4B, UBE4B, ID1, YY1, MIR519C, OGA, TIAL1, SIX1, PIN1, STS, EEF2, EIF4E, TNFRSF14, RETN, BUB1, ARRDC3,
MIIP, TERF2IP, CXXC5, NRP1, MZF1, DNAAF4, EPHB2, SRF, NODAL, DUOX2, RFC3, CGB3, MAGEA3, CSF1R, CCL3, MAST1, CHRAC1, ENAH, COL4A2, RGS8, ADORA3, LIMK2, SNAI1P1, GSN, MIR19A,
RORC, VEGFD, RBM4, WIPF1, BNIP3, RBL2, PPIA, RPS6KA1, NR0B1, GNRH2, PIK3CB, FERMT3, DEPP1, LSP1, PAK2, RABEP2, TOPBP1, BLID, NRG2, DUSP6, KIFC3, MEGF9, GNA13, RRAS, INPP5D,
PRKACB, GNRH1, PLTP, ITGA3, TNFRSF9, GHSR, FADS1, SOX10, HSD3B1, FSTL3, RUNDC3B, LY6K, GHRH, IGFBP7, KLK11, GAB1, ZNF366, NTN4, BCCIP, FOXL2, SEPTIN9, TCF7L2, HSD11B2, FGFR2, ULK1,
PTPRK, F2RL1, ITCH, ARF1, ARRB2, MARCKS, FEN1, TFF2, PRKAA1, PTPN9, EXO1, TBX2, USP22, MIR140, SNRPE, MMP9, MSN, RARA, COL4A1, CCNL1, SLC28A3, KIF26B, CCNA2, NR3C1, UBE2I,
GPLD1, SLCO1A2, FGF10, ATP6V0A4, MUCL1, LIMK1, EIF3E, MBL2, GPX7, CCL18, AZGP1, IL3, BRCA3, RASGRP3, MYOF, CDK4, NPPB, ENPEP, HJURP, PYHIN1, CASR, RAD54B, HNF4A, PTK7, CD109,
MIR17, BHLHE41, CASP2, PLIN2, MIR153-1, IREB2, CTBP1, IGK, GSTK1, IFITM3, CCND1, SLC6A4, MRTFA, ALDH2, MEST, ACP5, SRA1, ABO, BDKRB1, ADH1C, SRARP, ATF1, CTTN, MAZ, GPX3,
VIPR1, RARB, COL11A1, SPOP, HLA-DQB1, CD47, SAT1, GLUD1, NCOA2, TPSG1, MIR409, PRKDC, SLC25A43, TGFB3, HAPLN3, ICOS, S100A14, TNFRSF4, SOD3, PLK3, FN1, IL32, SOCS2, ARHGEF12, CCNB2,
CACYBP, BCORL1, BCYRN1, FANCM, HDAC6, PMEPA1, EPHB6, CETN1, MIR633, PPIB, KRT20, MAP2K5, ATP7B, PRDM14, MFN2, ELK1, CXADR, TGFB1, STAP2, PTAFR, BMI1, MIR125A, KRAS, TOMM34, SDC2,
TRADD, XRCC5, HVCN1, HERC2, SLCO1B3, EP300, MIR195, ERBB4, AHR, MIR484, KRT8, DIABLO, MED28, RBBP7, MRPL41, F5, GSTO1, MAP1LC3B, BCAS3, SNAI1, MGMT, PSME3, PDE5A, ZBTB12, OLA1,
APLN, TNFSF9, MIR149, ARID1A, FSIP1, PON1, RAB6C, CAMLG, TERT, PCBP1, LLGL1, TET1, TIMP2, QSOX1, GDE1, GREB1, NAA10, BDNF, SMAD7, CNN1, TSC1, EEF2K, PFKP, PRMT7, TIGAR,
CACNA2D3, TFAP2C, SPARC, PRKG1, USP28, CLDN16, PAEP, WWC1, P2RY12, IRF7, BIRC3, ITIH5, PRKCH, ZNF282, HLA-G, MIR375, MALT1, MIR28, EZH2, KIT, NINL, ACSS2, LAMTOR5, PPARD, L1CAM,
EMSY, SOSTDC1, RNF17, ADRA2C, ITGA1, DCAF6, TCIRG1, TNFSF13, CBFA2T3, ENC1, FOXA1, TNFRSF1A, ITGB5, SERPINA1, POSTN, PA2G4, ATP6V1G3, KLLN, PTK6, IGH, MIR196B, ERLIN2, KLF4, RAB31, ADAMTS15,
CADM1, TNFRSF10A, MAPKAPK2, GPX4, AGR3, IFNG, ICAM2, MTA2, UGT1A1, GATA1, CREB3, UCHL1, RAC3, PDLIM7, MIR155, TBXT, RARRES1, EPOR, CTBP2, PPARGC1B, PALB2, NFATC1, CHST11, CCNJ, ADAMTS1,
LPAR1, CTNNB1, EZR, CA9, NR3C2, NR4A1, LEF1, NUDT2, RPL19, VGLL1, CCL4, RGS6, CLOCK, RNF168, FGA, PHF2, KLK15, SCGB3A1, TOP2A, SULT2B1, HUWE1, S100A11, CDK1, FASTKD2, CCL14,
MAP3K14, LRRK2, VIP, CBS, S1PR4, CD40LG, RPS6, LHCGR, OLIG2, CFLAR, TLR9, ADRB2, AKR1B10, AURKB, NOTCH1, MIR221, PRSS8, CCR5, CCN5, PARD3, ARID3B, H19, MACC1, WASL, COL12A1,
SMAD2, PAX5, HRNR, SLC19A2, RPS6KB1, TPM1, CDH23, NTRK1, RBBP4, PES1, MIR328, JAG1, NCOR2, MIR26A1, PRKN, FRK, SAFB2, JMJD6, ACE, POMP, DLC1, ABI1, NAIP, PTPN23, PPP5C,
MIR339, HIF1A, EDN2, DIO1, MAL, RSF1, EDNRB, MUTYH, SOCS3, C8orf17, MIR223, FANCA, CDC7, DLX5, PLXNA1, EDN1, SLC30A4, DHX9, POU3F1, MCAM, ASCL1, TNFRSF1B, MIR10A, PTK2B, FLVCR1,
CDR2, PARK7, HRAS, GPSM2, ZNF365, CDK9, CLDN2, ARHGEF2, PBX1, IGFBP5, GHRHR, TACSTD2, PFN1, SCN5A, CNKSR1, NR1I2, CDC20, BMPR1B, CTNND1, THEMIS2, RAD52, EPB41L3, TOX3, PECAM1, AGO1,
PDLIM2, TNFRSF25, EIF4EBP1, CT47A11, PRMT1, UGT1A, FOXD1, ADAM28, BCAR3, KRT75, IFNB1, EGR1, SYTL2, CD28, PSPC1, KRT19, MIR1290, RABEP1, ANXA8, DYNLRB1, LGALS3, SAT2, CNOT9, GDF5, TSPAN13,
PIK3R1, CYP2E1, MED22, FBXO39, FBLN1, BRCA1, VCAN, CCAR1, KDM4C, IL6ST, RBCK1, CYP24A1, HGF, ADAM9, CD59, PARP1, RAD17, AXL, CAMK2B, CHAC1, NRG3, TGFB2, HAMP, FUT4, JADE1,
MSX1, SMARCA4, SET, NFKB1, NR1H4, DHFR, SULF2, GSTA1, SOST, SRCIN1, CASP9, PREX2, EGFL7, PTPN3, ACKR4, SOX2, MTHFR, MADD, AQP5, CXCL9, MIR200B, NQO1, TMEM8B, LPAR3, ROPN1L,
PRDX6, HNRNPD, SEMA6B, MIR148A, LRP1, GPX1, CXCL3, MIR222, SLC22A16, UGT8, LCN2, IDO1, IKBKE, TRIM27, GPAM, BIK, ZNF577, INSIG2, PPP3CA, HSPA8, KLK2, UBA2, LZTS1, EIF4G1, MIR24-1,
SREBF1, BECN1, GPATCH2, BRMS1, CTNNA1, BRAP, ADGRF5, MTDH, CYP1A2, PTPRJ, RPS6KB2, PER1, COL1A1, BMP6, TFF3, PREX1, AMACR, KLK14, ANKRD11, MIR16-1, PHGDH, TFRC, LMO7, OSM, KMT5A,
MAP2K3, ITGB3, SOX5, IFI6, SLC40A1, SYT5, RBM38, PML, APPL1, SLC29A1, NEK2, GATA4, HSPB2, DSC3, SFRP1, ROBO1, PIP, ACHE, BRIP1, KAT7, ID2, CD24, GSK3B, FBXO31, SKIL,
LIF, PTOV1, CAVIN2, GNL3, FBLIM1, MIR196A2, TBP, SETD2, CREB1, APEX1, DLL4, RNF11, MIR124-1, AQP1, ETS1, UGT2B7, KDM5A, SERTAD1, BARD1, C1QBP, PNRC1, ARGLU1, SYNJ2BP, GMNN, ALOX15B,
STAT5B, MIR18A, PTK2, PALLD, MAPK12, MIR127, MTSS1, LBH, CALD1, PRKG2, B2M, PIK3R2, ECD, CASP7, VRK1, RAD51B, CLSPN, XPA, MIR181A1, AKAP9, FHL2, EEF1D, MIR374B, DVL2, RGS16,
PRKAG1, CCN3, TMEM158, PCGF2, TMPRSS4, CXCL2, ATF3, DNAJA3, TP53INP1, GSTA2, RUNX1T1, RET, ACSL4, MIR192, KLK5, KLK7, PKLR, TMSB4X, ANGPT1, DAB2, F3, MIRLET7G, RAD21, GBP2, TAX1BP3,
YES1, INSR, VEGFA, PTHLH, LOXL2, MCPH1, SEMA4F, PKM, FABP4, NCAM2, FOLH1, DOK2, PCLAF, XRCC3, USP9X, ICAM1, KCNK9, S1PR1, HES6, TNFRSF10B, NOD2, EPSTI1, CEACAM19, CTSH, EGLN3,
EMP1, CD4, JUN, DUSP1, KCNJ6, ABCC1, MALAT1, PRKAB1, MIR424, CALR, LEPR, ITGA6, RSPO1, DFFA, MIR373, IL24, GAS5, MACROD1, UBE2C, TNFRSF8, HSD17B12, FOXP3, KAT2A, TRPM2, FGFBP1,
FLT4, SIVA1, PLCG2, ZFAS1, CERS2, FERMT2, LBR, ID4, NECTIN3, HTT, HSD17B7, LEPQTL1, ITGB1, MAGEA10, RAD50, IGFBP3, EBAG9, ATP2B4, CASP14, LPP, SULF1, IRS2, CTSB, TAFAZZIN, TFAP2B,
TAC1, IGFBPL1, SELE, CD40, MAPT, MBD2, OGT, VANGL1, MLH1, FIG4, PAK1, LIN28A, CLDN1, BAP1, IL12B, GDF9, RAP1A, CD99, MSLN, DAB2IP, MIR206, PVT1, TFAP4, KLK12, KEAP1,
PKP2, GLRX3, UTRN, IL12A, FCGR2C, PRKCD, ATG10, PICK1, VDR, MIR210, MIR376C, MIR569, SLC2A3, IRF1, NCOR1, SLC34A2, BRD7, CDK6, INPPL1, MTAP, MDM4, FANCC, FABP5, MIR301A, CHD8,
KLK10, NEFL, CEACAM1, BRINP1, WEE1, ST7, PKIB, FGF19, MIR485, GINS2, FRZB, CACNA1H, HLA-DQA1, ADAM17, PER3, KLF10, NEDD8, PIP5K1A, AGER, GRN, MYB, CRNN, USP32, PI3, P2RY2,
TRMT2A, SLC6A3, CCL2, MIR29C, FPR1, ENPP2, S100A7, UPK2, BCL2, NCSTN, ITGB3BP, ELAC2, BACH1, GALNT6, BUB3, PRRC2A, VAPB, STK17B, BMAL1, KMT2D, DDX5, ALDH1A1, USPL1, TRAF7, HSPA9,
YWHAZ, MAGEA2, MIR200A, CSF3, SCGB2A2, CTDSPL, ROR2, TUBA1B, GJC2, SERPINE2, PKP3, SLIT1, RECQL5, TLE1, FES, LAMP3, SLC5A5, CERT1, TNS4, PDE9A, PTTG1, P2RY6, FHIT, REST, MIR191,
SND1, STAT3, AXIN2, CYP17A1, RBP2, BMP2, HSPA5, CAV1, PDZK1IP1, BCHE, SQSTM1, UGT2B17, BAD, PSMD9, ATP6V0C, ATP1B2, LAMA5, B3GNT8, PFKM, CALML5, UTP20, GNAS, CISD2, UHRF1, EN1,
TRG, DAPK1, MAGEA11, ST3GAL1, P2RX7, LYN, PHACTR1, CELF2, TACC2, ACP1, ADCYAP1R1, NTS, CDH5, MELK, HSPG2, NFE2L2, UBR5, NFIB, SORT1, TOP3A, SMAD4, FGF1, GRB7, CCDC170, PROC,
FPR2, CTNNBIP1, EPHA3, POU5F1B, KDR, NR2F1, NUMA1, EPHA7, PTGER3, GREM1, TRIM28, PRC1, PTPN1, THBS4, DNAJC13, ALCAM, ALOX5, MYC, CEBPD, FOXF1, CDK7, DMP1, SUMO1, CRY2, PPARA,
NTN1, PROM1, GDPD5, CSK, HAP1, MIR148B, RHOA, HLA-B, STK11, SERBP1, BUB1B, MAP3K5, SAA1, MYH11, SLC1A5, ARF4, RAC2, TBC1D4, MTHFD1, SEL1L, ORAI1, BLCAP, WFDC2, FZR1, PIWIL2,
ADM, TGFA, MSH2, EPHX1, IGFBP2, CDK2, WNT3A, ENG, FLOT2, EFEMP1, NEDD9, F10, ANXA7, MIR429, PTGES3, CISD1, IGF2BP1, RHOBTB2, CEBPB, PGC, KLF5, CBR3, BTG1, BBC3, IL17F,
SLC39A10, TUBG1, ATP2B1, LINC-ROR, SPP1, PTPRG, CRK, MCC, AURKA, MIR20A, STOML2, TUBB2B, BRCA2, BAK1, CAMK1D, FASN, JAK1, HOXC11, BDKRB2, CCNE2, ADORA2A, PRKD1, NECTIN1, MIR519A1, SP1,
PMAIP1, RAB5A, MIR96, EMX2, DDX20, EVL, EIPR1, LAMC2, VIM, PDIA3, MAP3K7, ENDOG, TMSB15A, GABARAP, NPY5R, F7, SOX17, BCL2L14, VLDLR, KLF8, EMILIN2, RBBP8, MIR196A1, XIAP, THBS1,
ABCB1, AGO2, SEMA3A, LMO4, TNK2, MIR335, TGFBR2, MTRR, MIR34B, RPL41, PAWR, H4C16, UBE2B, FLT1, BAX, ETV1, ARFGEF1, ROR1, FGF8, GSTZ1, KIF1A, CA12, FBL, NKX3-1, PLCG1,
MIR125B1, LTB4R2, SOCS1, PIP4K2A, FBXO5, FABP1, PLG, CD82, DIRAS3, MAD1L1, NECTIN4, HTRA1, PITPNM3, HMGB3, E2F4, NEUROD1, ITGB4, SCD, NAT1, F8, IGFBP1, PTPN13, GLO1, RPS6KA2, PIP5K1C,
MIR205, CCR6, NUDT1, C1GALT1, TACR1, PAOX, STARD10, SLC25A5, LSM1, TIE1, FOSL2, RNF31, KDM2A, TMPRSS6, ACAT1, COP1, CIP2A, XDH, RIF1, AKR1C2, PTH1R, CCR2, MCM2, AKR1C1, EPHA2,
TFAP2A, TIMP3, LIMA1, MMP7, MIER3, F2, CAMP, TGM3, FANCB, PDPN, MAP2K4, GHR, PBRM1, TYMS, BCL2L12, RECQL4, HAX1, LARP6, CYP2W1, SIRT1, PSEN2, KHSRP, PCNA, OTP, GNRHR,
ADAM8, MAGEC1, ZNF350, PTN, MIR190A, MIR145, DACH1, ZEB2, CASC16, ESR2, DBF4, PUM1, CLDN7, CTHRC1, UBASH3B, RBM10, TCL1A, IL23A, NBR1, ITGA4, ACACA, KLF6, CCR7, CDK5, CRHR1,
SNW1, SERPINA10, DEK, IL11, PPP1R13L, CUL2, ERBB3, FGFR4, PEBP4, IGFBP4, AR, MIR214, TNFRSF12A, CCL21, IL15, FLI1, HDAC8, SIAH2, TBK1, TCIM, FAT4, GLCE, CEACAM3, CHEK2, WNT2,
TES, MIR379, MTA1, NR5A2, PHRF1, RBL1, PRSS23, CENPF, MTUS1, PRKCA, ARF6, PLCD1, DEAF1, GCNT2, MIR376A1, OCLN, RUNX2, LINC-PINT, MAPK9, GRHL2, NANOG, MAP3K8, B4GALNT1, SLCO3A1, CDO1,
RELA, TNFRSF11A, BHMT, ATP6V0A1, CYP2C19, S100A9, CLIP1, JAK2, SIRT3, MMP11, CYB5R3, HSD17B14, GBX2, POLB, NT5E, SCGB1D2, HOXA10, EI24, FRA6E, SLC39A2, PARD6A, PPARG, PRDM1, MIR515-1, NAMPT,
PPM1D, ACKR3, MST1, PRKD3, PLXNA2, RBM3, TACC1, PRKD2, ACVR1C, POR, BCL2L11, PLD2, XRCC1, ZFP36, SIM2, UPP1, MMP14, ALDH1A3, FOXF2, MAP2K1, CBR1, FXYD5, SLC39A1, RAG2, PYCARD,
NDUFAF4, NOTCH3, UBQLN1, BAG4, ILK, HSD11B1, MIR423, MAPK3, ACTB, HAS2, MDC1, HLA-DRB1, LAMB3, CUEDC2, VIPR2, FZD7, CXCR2, SIPA1, CRTC2, ETS2, ECHDC1, KDM2B, INHBA, NR1D1, TARP,
PRKACA, LIMD1, ARRB1, PPP1R13B, ZBTB35, CIITA, REG1A, GPRC5A, ARHGDIA, S1PR3, LGMN, SELP, HBP1, MKI67, TWIST2, WNT1, NDC80, RBM5, FER, PLA2G3, NDST1, IL7, KCNK5, STAT6, CYBB,
PIF1, TLR3, PRCP, IL1R2, MIR141, ITGAV, NFIC, SLC39A9, TRPS1, CX3CL1, NSD3, TOB1, SIN3A, UGT2B11, GHRL, BST2, PARVB, MAP3K11, APOBEC3G, MXI1, RNASEL, HSP90AB1, ZNF281, CUL3, FGF2,
PERP, RFTN1, NR2E3, RAD51, GRIN2B, ABCG2, LYPD3, GRB2, FBP1, MIR510, FFAR1, ANTXR1, SLC16A1, PDGFRB, EPHB1, FOLR1, STEAP1, BSG, PTEN, WRAP53, CD1D, MIR489, RUNX3, CD63, HSP90B1,
CRABP2, RADIL, RHOG, ESR1, MEN1, DPP9, KLK6, KIF22, DNAAF10, ROS1, CD274, ZBTB33, PSMB7, FTL, TAP1, TPO, IL17B, RIPK1, SLC7A11, PDPK1, CXCL14, LFNG, TWIST1, KMT2E, CDKN1B,
FOXO1, CCL22, ADAM22, IL11RA, CCN2, NPRL2, MIR151A, PIK3CG, CAPN1, LCK, TKTL1, SPHK2, ASS1, CERS6, WNT11, LAMP2, ERCC1, VAV1, DMTF1, CSTA, CHEK1, C3, ABCA1, C10orf90, UIMC1,
PTGS2, STX18, RHOD, FADS2, HSP90AA1, TRIM22, SLC19A3, GUCY2F, IL6R, RINT1, GRHL3, SATB1, SIGMAR1, RELN, DPP8, RASSF2, CDH2, DVL1, CAMKK2, HPSE, BTG2, UQCRFS1, CD14, CKS1B, PTX3,
PGK1, TFDP1, MAGEC2, KCNMA1, LAMTOR3, MIR106B, POU5F1, MMP2, IQSEC1, GIPC1, CYP2C9, CUL4A, SPAG9, HMGA2, MEIS1, NSUN2, PTPRE, IKBKG, PLA2G7, CYP4Z1, MMP26, FTH1, COL10A1, KMT2C, IL18,
ABCA3, DERL1, CDH13, GPR161, CYLD, PLXNA3, FOXC2, STMN1, SLC12A7, ADIPOR2, MICA, IL10, XBP1, PSCA, AGT, PRDX2, BRSK1, EGR2, SLC16A4, FGF5, KIF2C, MLLT11, PEA15, SLIT2, NR0B2,
STAT1, NQO2, MAPK7, TGFBR1, MED1, FCGR2A, NGF, TPSAB1, HTR2A, SIRT2, ROCK2, TXNRD1, TK1, RUNX1, ECM1, DKK1, SOCS4, CHI3L1, MIR22, MMP13, NES, SLC4A7, MST1R, CD55, NTSR1,
CDC25C, DOCK1, PRDX3, AKT2, SPDEF, ATG12, SNAI2, SPSB1, MSI1, TFAM, SFRP2, STAB1, HRG, TRPV6, MB, CTSL, CDK8, MIR101-1, PRR5, COL18A1, ZBP1, CKMT1B, NOG, PRKCE, MTNR1A,
CSH1, EYA2, BCAP31, MUC2, DNMT1, DDR1, NELFB, RHBDD2, IDE, IL15RA, MIR503, IL23R, RFC1, PLAC1, DKC1, WDR5, TP53, ERCC5, MIR218-1, PPP2R1A, AXIN1, SMC1A, TP53BP1, RAB11FIP3, COMT,
CXCL8, IL2RG, MET, TNFRSF6B, RECK, MIER1, TUBB3, POLDIP2, ASRGL1, IL2RB, BTK, PPP6C, CSNK2A1, CXCR3, NRXN3, TWF1, ZAP70, SUSD2, NRG1, MYOCD, ZBTB7A, CXCL1, SYNM, WNT5B, FOS,
LIN28B, ADGRL3, ARNT, WIF1, TUBA4A, KISS1, MIF, PAPSS1, ANXA2, MAP1LC3A, MIR183, CPB2, PHLDA1, MAP3K4, GAPDH, ANGPT2, STXBP4, SRXN1, SLC28A1, CDC27, RPS6KA5, HUS1, UGT2B28, MIR124-3, ITGA2,
AMH, SLCO5A1, DCD, TP63, SH2D3A, BMPR2, MSH6, AKAP4, NBN, ATF4, DLEC1, ARL11, GATA2, AKIP1, EGLN1, HLA-E, POLI, TANC2, CASP3, SLC26A1, CASP8, PRMT2, ERBB2, XRCC2, NRARP,
VMP1, DRG1, NNMT, GPX2, SACK1D, TXNIP, RAPGEF1, IL17RB, MC4R, ITGAL, SHBG, MDM2, TIMP1, MAGEA4, PTGS1, LAMB1, RFX1, NOX4, PIAS1, PAX8, NRIP1, MIR126, CYP2B6, MIR363, NOTCH2,
MIR874, SQLE, LAPTM4B, ICOSLG, LPAR2, HK2, PDZK1, HRH4, CST3, KCNS1, ERP29, RHNO1, TRAF4, PRNP, MIR146A, ADAM15, ASH2L, MIR143, PIBF1, UGT1A6, YWHAQ, NDUFS3, GGCT, PTPN6, AKAP13,
MIB1, CSMD1, RABGEF1, RAF1, AGTR2, IGF1, PYGO2, RIN1, ST18, MMP28, LRIG1, BMX, DYNLL1, RHOB, ATP6V1C1, CYP1A1, MUC6, IGFALS, RBMX, DAAM1, MIR10B, CTCF, TNFAIP1, MAPK14, TBCC,
MIR29A, MLXIPL, DAG1, SLX4, CHD5, CUL1, CDC42, BMP4, IL2, ETV3, COL1A2, MKNK1, SLC2A1, SPINT2, ANKRD30A, ANXA6, ABCC2, ST6GALNAC1, FHL3, INSL4, STAT5A, KLK1, IGF2BP3, PARVA, WT1,
PEMT, NONO, EGR3, KCNN4, AFF3, GLS, NOS1AP, PBK, LIG3, CD80, POLG, B3GALNT2, ANTXR2, RAB22A, MMP1, CTCFL, BGLAP, NME1, MTOR, UBE2Q1, CLDN3, S100A2, PPP1R1B, DLX4, MYLK,
RHOU, PRKCB, SLC12A6, TAP2, CCNDBP1, RHOC, CBX5, MIR15A, L3MBTL4, XRCC6, RGS2, HDAC3, TUBB1, FABP2, SHOX2, PGRMC1, MMP10, EN2, BRCATA, EPHB4, LATS1, PTPRZ1, FANCF, IGHMBP2, EPCAM,
MTHFD2, MED14, HFE, MIR99A, H2AX, ACP3, NFATC4, TRIP10, LMNA, TNFRSF10D, MSX2, EIF2A, NF1, TNFSF11, SULT1A2, MIR193B, SOCS7, CDH1, ACKR2, KDM4B, DNMT3A, KIF18A, CCNE1, TLR4, TRPM7,
P3H2, CAV2, CNTROB, ABRAXAS1, ATF2, PTCH1, EPHA1, FASLG, TSG101, CRHR2, TNFAIP6, CAVIN3, ADH1B, SRSF6, PRP4K, LYVE1, MIR128-1, PDLIM4, COPS5, BTC, IL21, SERPINB9, CHFR, HP, MYO10,
WWP1, ARID4B, UCP2, TANK, POU4F2, CCN1, HTATIP2, PTPA, FABP3, GPI, CKS1BP7, RGN, ANAPC1, CGB5, GAB2, RCHY1, GPNMB, SCGB2A1, KRT18, DDR2, TP73, ADIPOR1, EIF3H, VTCN1, GSTT1,
FCGR3A, SMYD4, PLK4, CHRM1, CSF2, CAVIN1, NRG4, ITGA5, FURIN, PROX1, RB1CC1, BMP5, GIT1, MIRLET7B, GINS1, FBXL17, UMPS, TMEM25, INHBB, WWP2, RRM1, COX11, MIR499A, RPN2, HSPB8,
RGS4, ADORA2B, CYP3A4, TFPI, TNFSF12, MIR147A, SALL4, MIR425, TADA3, RAB27B, ZNF668, DPYD, SLC16A7, MAP2K6, CMC2, DAND5, LGALS9, CD34, PAX6, BIRC2, CD1A, HSD17B3, MATK, LDHB, CFL1,
REPS1, RPL39, ATF5, APC, MIR374A, MIR100, MUC1, SH3GL2, MIR185, P4HA2, GRK2, PRAME, PTGER2, HDAC1, GGH, APP, VEGFC, IGF1R, CCND2, YWHAG, MMP8, PTPN11, NPAS2, HDLBP, HTRA3,
OPRM1, AHSG, NOP53, ABL1, BCL10, TNFSF18, ARID4A, TPM4, SMARCE1, SELENOP, ADAMTS8, BLM, CDKN1C, GSTO2, CTSS, BCAS2, TNFSF10, UTS2, CSNK1A1, SSX2, PDGFRA, CEMIP, SERPINB5, TTK, NELFCD,
KRT7, STK3, XPC, CERK, CD3G, PRDX5, MIR487A, GALNT14, GC, RRP1B, GDF3, PLCB2, CTLA4, CARM1, NFKB2, PCSK6, CCNA1, TAGLN, CDH11, REL, XRCC4, MIR200C, PIK3R3, MT2A, SNORD50A,
PEAK1, FADD, SLC25A27, MIR124-2, CENPA, HSF1, CDT1, PRLR, TCL1B, SNHG32, PHB1, PER2, NUPR1, HSD17B1, EPHA5, BCDIN3D, DHRS2, CXCL12, DLX6, FLNA, VPS4B, CEACAM5, TNFSF13B, IQGAP1, KIF14,
MPHOSPH8, MDK, ANLN, CUX1, FAN1, HCN1, MIR133B, BIRC5, PELP1, HBEGF, VAV2, SLC3A2, RRAD, MAPK1, EFNA1, DDX1, MIR199B, WWOX, SNRPD1, PLXNB1, RPA1, CASP10, SLC25A19, VARS2, KL,
MIR181A2, RACK1, SIAH1, FGF4, CACUL1, BCL2L1, IL12RB2, BMP10, MAP3K1, IL13, APOBEC3C, ISG15, ZMIZ1, BLTP2, TNF, SLC30A1, MIR93, MIR219A1, PIK3CA, CDH3, PLA2G10, SLC9A1, HDC, H2AZ1, TRIB3,
EEF1A1, F11R, BCL2A1, MECP2, SMURF1, CDKN1A, MIR34A, KCNA3, SMURF2, ANPEP, SENP5, LOXL4, SPINK1, NF2, ABL2, CADM4, CCN4, HIF1AN, APOD, UBE2N, XPO1, CXCR4, TLK1, PLAU, PLA2G2A,
MECOM, KISS1R, TARBP2, LRP6, PLAUR, MED19, ST14, FOXO3, PEBP1, MIR302A, SRD5A2, ALOX15, PXN, KRT17, IGHA2, SGK1, CCN6, CBLL1, SDC1, CALB2, ID3, BCAS4, PPM1F, CENPB, SH3GLB1,
HHEX, TSHZ3, DDIT3, DOK7, NTRK3, CHRNA9, TAB1, CDKL1, CD36, THY1, CDK10, YAP1, FOXP1, TJP1, SH2D3C, NKX2-1, FGG, NMI, C1QA, CD9, ELMO1, NUCKS1, APOH, SNTA1, SLC38A1,
WNT5A, CAPG, JAK3, ZNF703, VAV3, FANCD2, BABAM1, CYP1B1, TCF4, PSPHP1, SERPINB3, CHDH, KIF2A, ALOX12, MIR182, RACGAP1, UBE2V2, HSD17B2, MIR132, MIR18B, GABRP, LILRB1, SHC1, RICTOR, KDM6A,
VCAM1, PARG, TUBB4B, TGM2, NUCB2, EMP3, PRSS3P2, KRT16, KCNJ3, MIR20B, PCSK2, OSGIN1, CLDN5, GZMB, FOXC1, CEBPA, PTPN2, CLU, SASH1, PAGR1, LSM4, CSPG4, MIR224, KIR2DS1, MIR612,
PPP2R2B, AKT1, LIG4, MIR146B, PRUNE1, MUC4, FANCL, MIR3134, IL1B, SLC39A6, PTGES, PSAP, MFGE8, MIR106A, SKI, SV2A, ABCC3, CRKL, PODXL, PAK4, NOTCH4, ATP2B2, S100A4, SOD1, NME2,
CRYAB, EIF2AK3, HIPK1, WRN, CYP11A1, ANXA3, NOP16, MIR661, LEP, NET1, UGT2B15, PTTG1IP, ECRG4, IGKC, RNF2, CPD, LATS2, CBX2, KDM1A, SULT1E1, HIPK2, GPER1, HLA-A, EGLN2, ARHGEF25,
GJB2, TRERF1, SIN3B, SPHK1, GLI1, TRD, RAB40B, PRKCI, ASF1B, CRP, SMYD3, NFYA, MIRLET7A1, KHDRBS3, MAP3K2, BIRC6, IGHA1, IKBKB, VASH1, NAT2, HUNK, EGFR, RMI1, ING4, KLF17,
ANXA13, APOBEC3B, THRA, MIR98, ABCC11, DEF6, CXCL10, PRMT6, TNNI3, GRPR, CD151, CITED2, NDUFA13, BRWD3, NOL3, OXT, KITLG, DICER1, GSTP1, TOP3B, ETV4, HES1, GJB1, DLX2, TYMP,
TYK2, HOXB9, RNF115, MIEN1, PBOV1, ADIPOQ, TRIM62, ST8SIA1, GSTM3, PIAS3, TNFRSF11B, ANAPC7, LUM, PAX3, FAIM2, ATM, MIR520B, NPM1, SIRPA, SOX18, ODC1, RBM39, AGK, RPLP0, TSC2,
USP11, DCN, PPFIA1, HSPA4, ESRP1, GSTM2, PROZ, VWF, RGMA, ESRRA, CLPTM1L, DNAJB6, SERPINF1, HMOX1, SOD2, GEN1, BIRC7, SRD5A1, NOB1, AGTR1, TXN, BMP7, ADH1A, RAB25, EDNRA,
TRIM29, TGFBR3, SLCO1B1, ITGB2, STYK1, MIR342, SH3KBP1, PDCD1, USP39, RAP1GDS1, JUP, ELF1, CIAPIN1, NRP2, EML4, NTF3, HOTAIR, NTF4, AFAP1, PTGER4, CBL, CHPT1, FAS, C1GALT1C1, MARK4,
SHH, PSIP1, CHN2, TOP1, MSRA, NGFR, PRKCZ, BTLA, FGFR3, STUB1, TRAF2, SAE1, KLK13, APAF1, BRD4, TRPV4, HOXB13, CAP1, TIMP4, RAB27A, WNT10B, FBXW7, HOXC8, MIR608, PDCD4,
MIR30C1, TNN, ARHGDIB, GCNT1, CCR4, TBX3, AKR1C3, MORF4L1, KLK3, PIM1, GRIN1, POLE, PROCR, AIFM1, UQCRC1, FST, CCL5, S100B, ATAD2, KDM4A, LIFR, ANG, KPNA2, MYL9, VWA5A,
PLPP5, HPGD, IL33R, SLC67A1, MLF2, SMPD1, RELB, CD209, TFF1, MIR496, RXRA, SRPK1, SULT1A1, AATF, UBE3A, RGMB, GABARAPL1, SEC14L2, NOS2, PMS2, PPP2CA, IL4, EFNB1, MRE11, IGF2R,
MTNR1B, SEM1, BPIFA4P, SFR1, RAMP3, POLQ, RABL6, DDIT4, NDRG2, FOSL1, MIR502, GNB1, FHOD1, CYP27B1, ST6GALNAC2, PRSS50, AQP3, E2F1, SOX4, MIR630, GDNF, MIR296, CCNB1, VTN, RIOX2,
RAN, NEWENTRY, SCUBE2, ARHGAP35, CKAP2, FAP, ALK, CD27, MYBBP1A, PMP22, GSTM1, LILRB2, EEF1A2, ARHGEF1, MME, ZEB1, TLR2, PHB2, RNF8, AGR2, MIR34C, CYP19A1, PTGER1, MCL1, RAD51C,
S100P, DKK4, SMUG1, CD74, SLC7A5, KRT5, CTSK, ARG2, CD70, RB1, ENPP1, IL1A, MIR298, IGF2, NUCLEOLIN, PRKCQ, GNRHR2, DAP3, PTPRO, LAMTOR2, TPD52, EPHA10, KLK4, DDB2, DPP4,
GMPR2, GDF2, FSCN1, KMT5C, ERAP2, FABP7, DKK3, CLDN6, SKP2, MIR27B, STC1, HSPA1B, SLIT3, MRPS30, AURKAIP1, IL17A, CIZ1, DTL, GSPT1
